Kdm1a (lysine (K)-specific demethylase 1A) (part 2 of 5)
Mus musculus, TFLink, small- and large-scale evidence

Targets, continued:
Ctps2, Ctr9, Ctsa, Ctsb, Ctsc, Ctsd, Ctse, Ctsh, Ctsl, Ctso, Ctsr, Ctss, Ctsw, Cttn, Cttnbp2, Cttnbp2nl, Ctu1, Ctu2, Ctxn1, Ctxn2, Ctxnd1, Cuedc1, Cuedc2, Cul1, Cul2,
Cul3, Cul4a, Cul4b, Cul5, Cul7, Cul9, Cuta, Cutc, Cux1, Cux2, Cwc15, Cwc22, Cwc25, Cwc27, Cwf19l1, Cwf19l2, Cx3cl1, Cx3cr1, Cxadr, Cxcl1, Cxcl10, Cxcl12, Cxcl15, Cxcl16, Cxcl2,
Cxcl5, Cxcr4, Cxcr5, Cxcr6, Cxxc1, Cxxc4, Cxxc5, Cyb561, Cyb561a3, Cyb561d1, Cyb561d2, Cyb5a, Cyb5b, Cyb5d1, Cyb5d2, Cyb5r1, Cyb5r2, Cyb5r4, Cyb5rl, Cyba, Cybc1, Cybrd1, Cyc1, Cycs, Cyfip1,
Cyfip2, Cyhr1, Cyld, Cym, Cyp11a1, Cyp1a1, Cyp1b1, Cyp20a1, Cyp21a1, Cyp26a1, Cyp2b10, Cyp2c23, Cyp2j6, Cyp2j9, Cyp2r1, Cyp2s1, Cyp2t4, Cyp2u1, Cyp2w1, Cyp39a1, Cyp3a13, Cyp46a1, Cyp4f13, Cyp4f14, Cyp4f16,
Cyp4f17, Cyp4f18, Cyp4v3, Cyp4x1, Cyp51, Cyp7b1, Cypt12, Cyren, Cyria, Cyrib, Cys1, Cysrt1, Cystm1, Cyth1, Cyth2, Cyth3, Cyth4, Cytip, Czib, D030025P21Rik, D130043K22Rik, D16Ertd472e, D17H6S53E, D1Pas1, D2hgdh,
D330020A13Rik, D3Ertd751e, D430019H16Rik, D430041D05Rik, D5Ertd579e, D630036H23Rik, D630039A03Rik, D630045J12Rik, D8Ertd738e, D930020B18Rik, D930048N14Rik, Daam1, Daam2, Dab1, Dab2, Dab2ip, Dact1, Dact2, Dact3, Dad1, Dag1, Dagla, Daglb, Dalrd3, Dao,
Dap, Dap3, Dapk1, Dapk2, Dapk3, Dapp1, Dars1, Dars2, Daxx, Dazap1, Dazap2, Dbf4, Dbi, Dbil5, Dbn1, Dbndd1, Dbndd2, Dbnl, Dbp, Dbr1, Dbt, Dcaf1, Dcaf10, Dcaf11, Dcaf12,
Dcaf13, Dcaf15, Dcaf17, Dcaf4, Dcaf5, Dcaf6, Dcaf7, Dcaf8, Dcaf8l, Dcakd, Dcbld1, Dcbld2, Dcdc2a, Dcdc2b, Dcdc2c, Dchs1, Dck, Dclk1, Dclk2, Dclk3, Dclre1a, Dclre1b, Dclre1c, Dcp1a, Dcp1b,
Dcp2, Dcph1, Dcps, Dcst1, Dctd, Dctn1, Dctn2, Dctn3, Dctn4, Dctn5, Dctn6, Dctpp1, Dcun1d1, Dcun1d2, Dcun1d3, Dcun1d4, Dcun1d5, Dcxr, Dda1, Ddah1, Ddah2, Ddb1, Ddb2, Ddc, Ddhd1,
Ddhd2, Ddi2, Ddias, Ddit3, Ddit4, Ddit4l, Ddn, Ddo, Ddost, Ddr1, Ddr2, Ddrgk1, Ddt, Ddx1, Ddx10, Ddx11, Ddx17, Ddx18, Ddx19a, Ddx19b, Ddx20, Ddx21, Ddx23, Ddx24, Ddx25,
Ddx27, Ddx31, Ddx39a, Ddx39b, Ddx3x, Ddx3y, Ddx4, Ddx41, Ddx42, Ddx43, Ddx46, Ddx47, Ddx49, Ddx50, Ddx51, Ddx52, Ddx54, Ddx55, Ddx56, Ddx59, Ddx6, Ddx60, Deaf1, Decr1, Decr2,
Dedd, Dedd2, Def6, Def8, Defb2, Defb42, Degs1, Degs2, Dek, Dennd10, Dennd11, Dennd1a, Dennd1b, Dennd1c, Dennd2a, Dennd2b, Dennd2c, Dennd2d, Dennd3, Dennd4a, Dennd4b, Dennd4c, Dennd5a, Dennd5b, Dennd6a,
Dennd6b, Denr, Depdc1a, Depdc1b, Depdc5, Depdc7, Depp1, Deptor, Dera, Derl1, Derl2, Derl3, Derpc, Des, Desi1, Desi2, Det1, Deup1, Dexi, Dffa, Dffb, Dgat1, Dgat2, Dgcr2, Dgcr6,
Dgcr8, Dgka, Dgkb, Dgkd, Dgke, Dgkg, Dgki, Dgkq, Dgkz, Dglucy, Dguok, Dhcr24, Dhcr7, Dhdds, Dhfr, Dhh, Dhodh, Dhps, Dhrs1, Dhrs11, Dhrs13, Dhrs3, Dhrs4, Dhrs7, Dhrs7b,
Dhrs9, Dhtkd1, Dhx15, Dhx16, Dhx29, Dhx30, Dhx32, Dhx33, Dhx34, Dhx35, Dhx36, Dhx37, Dhx38, Dhx40, Dhx57, Dhx58, Dhx8, Dhx9, Diablo, Diaph1, Diaph2, Diaph3, Dicer1, Dido1, Dimt1,
Dio2, Dio3, Dip2a, Dip2b, Dip2c, Dipk1a, Dipk1b, Dipk1c, Dipk2a, Diras1, Diras2, Dis3, Dis3l, Dis3l2, Disc1, Disp1, Disp2, Disp3, Dixdc1, Dkc1, Dkk3, Dkkl1, Dlat, Dlc1, Dld,
Dlec1, Dlg1, Dlg3, Dlg4, Dlg5, Dlgap1, Dlgap2, Dlgap3, Dlgap4, Dlgap5, Dlk1, Dlk2, Dll1, Dll3, Dll4, Dlst, Dlx1, Dlx2, Dlx4, Dlx5, Dlx6, Dmac1, Dmac2, Dmac2l, Dmap1,
Dmbx1, Dmc1, Dmgdh, Dmp1, Dmpk, Dmrt2, Dmrt3, Dmrta2, Dmrtb1, Dmtf1, Dmwd, Dmxl1, Dmxl2, Dna2, Dnaaf1, Dnaaf10, Dnaaf11, Dnaaf19, Dnaaf2, Dnaaf3, Dnaaf4, Dnaaf5, Dnaaf6, Dnah10, Dnah11,
Dnah14, Dnah17, Dnah6, Dnah7a, Dnah7b, Dnah7c, Dnah8, Dnai1, Dnai2, Dnai3, Dnai4, Dnai7, Dnaja1, Dnaja2, Dnaja3, Dnaja4, Dnajb1, Dnajb11, Dnajb12, Dnajb13, Dnajb14, Dnajb2, Dnajb3, Dnajb4, Dnajb5,
Dnajb6, Dnajb9, Dnajc1, Dnajc10, Dnajc11, Dnajc12, Dnajc13, Dnajc14, Dnajc15, Dnajc16, Dnajc17, Dnajc18, Dnajc19, Dnajc2, Dnajc21, Dnajc22, Dnajc24, Dnajc25, Dnajc27, Dnajc28, Dnajc3, Dnajc30, Dnajc4, Dnajc5, Dnajc5b,
Dnajc5g, Dnajc6, Dnajc7, Dnajc8, Dnajc9, Dnal1, Dnal4, Dnali1, Dnase1, Dnase1l1, Dnase1l3, Dnase2a, Dnd1, Dner, Dnhd1, Dnlz, Dnm1, Dnm1l, Dnm2, Dnm3, Dnmt1, Dnmt3a, Dnmt3b, Dnpep, Dnph1,
Dntt, Dnttip1, Dnttip2, Doc2a, Doc2b, Dock1, Dock10, Dock11, Dock2, Dock3, Dock4, Dock5, Dock6, Dock7, Dock8, Dock9, Dohh, Dok1, Dok2, Dok3, Dok4, Dok5, Dok6, Dok7, Dolk,
Dolpp1, Donson, Dop1a, Dop1b, Dot1l, Dpagt1, Dpcd, Dpep1, Dpep2, Dpep3, Dpf1, Dpf2, Dpf3, Dph1, Dph2, Dph3, Dph5, Dph6, Dph7, Dpm1, Dpm2, Dpm3, Dpp10, Dpp3, Dpp6,
Dpp7, Dpp8, Dpp9, Dppa3, Dpy19l1, Dpy19l2, Dpy19l3, Dpy19l4, Dpy30, Dpysl2, Dpysl3, Dpysl5, Dr1, Dram1, Dram2, Drap1, Draxin, Drc1, Drc10, Drc11, Drc12, Drc2, Drc3, Drc4, Drc8,
Drd1, Drd2, Drg1, Drg2, Drgx, Drosha, Dscam, Dscc1, Dse, Dsel, Dsg2, Dsn1, Dsp, Dst, Dstn, Dstyk, Dtd1, Dtd2, Dtl, Dtna, Dtnb, Dtnbp1, Dtwd1, Dtwd2, Dtx1,
Dtx2, Dtx3, Dtx3l, Dtx4, Dtymk, Duox2, Duoxa1, Duoxa2, Dus1l, Dus2, Dus3l, Dus4l, Dusp1, Dusp10, Dusp11, Dusp12, Dusp13, Dusp14, Dusp15, Dusp16, Dusp18, Dusp19, Dusp2, Dusp22, Dusp23,
Dusp28, Dusp3, Dusp4, Dusp5, Dusp6, Dusp7, Dusp8, Dut, Dux, Duxbl1, Dvl1, Dvl2, Dvl3, Dxo, Dydc1, Dym, Dync1h1, Dync1i1, Dync1i2, Dync1li1, Dync1li2, Dync2h1, Dync2i1, Dync2li1, Dynll1,
Dynll2, Dynlrb1, Dynlrb2, Dynlt1, Dynlt2b, Dynlt3, Dynlt4, Dynlt5, Dyrk1a, Dyrk1b, Dyrk2, Dyrk3, Dysf, Dzank1, Dzip1, Dzip1l, Dzip3, E030030I06Rik, E130114P18Rik, E130116L18Rik, E130208F15Rik, E2f1, E2f2, E2f3, E2f4,
E2f5, E2f6, E2f7, E2f8, E4f1, Eaf1, Eaf2, Eapp, Ears2, Ebag9, Ebf1, Ebf2, Ebf3, Ebf4, Ebna1bp2, Ebp, Ebpl, Ecd, Ece1, Ece2, Ecel1, Ech1, Echdc1, Echdc2, Echdc3,
Echs1, Eci1, Eci2, Ecm1, Ecpas, Ecrg4, Ecsit, Ect2, Ect2l, Eda, Eda2r, Edar, Edaradd, Edc3, Edc4, Eddm13, Edem1, Edem2, Edem3, Edf1, Edil3, Edn2, Edn3, Ednra, Ednrb,
Edrf1, Eea1, Eed, Eef1a1, Eef1akmt1, Eef1akmt2, Eef1akmt3, Eef1akmt4, Eef1b2, Eef1d, Eef1e1, Eef1g, Eef2, Eef2k, Eef2kmt, Eefsec, Eeig1, Eeig2, Eepd1, Efcab10, Efcab11, Efcab12, Efcab14, Efcab3, Efcab5,
Efcab6, Efcab7, Efcab8, Efcab9, Efcc1, Efemp1, Efemp2, Efhb, Efhc1, Efhc2, Efhd1, Efhd2, Efl1, Efna1, Efna2, Efna3, Efna4, Efna5, Efnb1, Efnb2, Efnb3, Efr3a, Efr3b, Efs, Eftud2,
Egf, Egfem1, Egfl7, Egflam, Egfr, Egln1, Egln2, Egln3, Egr1, Egr2, Egr3, Egr4, Ehbp1, Ehbp1l1, Ehd1, Ehd2, Ehd3, Ehd4, Ehf, Ehhadh, Ehmt1, Ehmt2, Ei24, Eid1, Eid2,
Eid2b, Eif1, Eif1a, Eif1ad, Eif1ad14, Eif1ad7, Eif1ax, Eif1b, Eif2a, Eif2ak1, Eif2ak2, Eif2ak3, Eif2ak4, Eif2b1, Eif2b2, Eif2b3, Eif2b4, Eif2b5, Eif2d, Eif2s1, Eif2s2, Eif2s3x, Eif2s3y, Eif3a, Eif3b,
Eif3c, Eif3d, Eif3e, Eif3f, Eif3g, Eif3h, Eif3i, Eif3j1, Eif3k, Eif3l, Eif3m, Eif4a1, Eif4a2, Eif4a3, Eif4b, Eif4e, Eif4e1b, Eif4e2, Eif4e3, Eif4ebp1, Eif4ebp2, Eif4enif1, Eif4g1, Eif4g2, Eif4g3,
Eif4h, Eif5, Eif5a, Eif5a2, Eif5b, Eif6, Eipr1, Elac1, Elac2, Elapor1, Elapor2, Elavl1, Elavl2, Elavl3, Elavl4, Elf1, Elf2, Elf3, Elf4, Elf5, Elfn1, Elk1, Elk3, Elk4, Ell,
Ell2, Ell3, Elmo1, Elmo2, Elmo3, Elmod1, Elmod2, Elmod3, Eln, Eloa, Elob, Elobl, Eloc, Elof1, Elovl1, Elovl2, Elovl3, Elovl4, Elovl5, Elovl6, Elovl7, Elp1, Elp2, Elp3, Elp4,
Elp5, Elp6, Emb, Emc1, Emc10, Emc2, Emc3, Emc4, Emc6, Emc7, Emc8, Emc9, Emd, Eme1, Eme2, Emg1, Emid1, Emilin1, Emilin2, Eml1, Eml2, Eml3, Eml4, Eml6, Emp1,
Emp2, Emp3, Emsy, Emx1, Emx2, En1, En2, Enah, Enc1, Endog, Endou, Endov, Eng, Engase, Enho, Enkd1, Enkur, Eno1, Eno2, Eno4, Enoph1, Enox1, Enox2, Enpep, Enpp1,
Enpp2, Enpp4, Enpp5, Ensa, Enthd1, Entpd1, Entpd2, Entpd5, Entpd6, Entpd7, Entr1, Entrep1, Entrep2, Entrep3, Eny2, Eogt, Ep300, Ep400, Epas1, Epb41, Epb41l1, Epb41l2, Epb41l4a, Epb41l4b, Epb41l5,
Epc1, Epc2, Epcam, Epdr1, Epg5, Epha1, Epha2, Epha3, Epha4, Epha5, Epha7, Ephb1, Ephb2, Ephb3, Ephb4, Ephb6, Ephx4, Epm2a, Epm2aip1, Epn1, Epn2, Epn3, Epo, Epop, Epor,
Eprs1, Eps15, Eps15l1, Eps8, Eps8l1, Eps8l2, Epsti1, Eral1, Erap1, Erbb2, Erbb3, Erbb4, Erbin, Erc1, Erc2, Ercc1, Ercc2, Ercc3, Ercc4, Ercc5, Ercc6, Ercc6l, Ercc6l2, Ercc8, Ereg,
Erfe, Erg, Erg28, Ergic1, Ergic2, Ergic3, Erh, Eri1, Eri2, Eri3, Erich1, Erich2, Erich6, Erlec1, Erlin1, Erlin2, Erln, Ermp1, Ern1, Ero1a, Ero1b, Erp29, Erp44, Errfi1, Esam,
Esco1, Esco2, Esd, Esf1, Esp8, Espl1, Espn, Espnl, Esr1, Esr2, Esrp2, Esrra, Esrrb, Esrrg, Ess2, Esx1, Esyt1, Esyt2, Etaa1, Etf1, Etfa, Etfb, Etfbkmt, Etfdh, Etfrf1,
Ethe1, Etl4, Etnk1, Etnk2, Etnppl, Ets1, Ets2, Etv1, Etv3, Etv4, Etv5, Etv6, Eva1b, Eva1c, Evc, Evc2, Evi2a, Evi2b, Evi5, Evi5l, Evl, Evpl, Ewsr1, Exd1, Exd2,
Exo1, Exo5, Exoc1, Exoc2, Exoc3, Exoc3l, Exoc4, Exoc5, Exoc6, Exoc6b, Exoc7, Exoc8, Exog, Exosc1, Exosc10, Exosc2, Exosc3, Exosc4, Exosc5, Exosc7, Exosc8, Exosc9, Exph5, Ext1, Ext2,
Extl1, Extl2, Extl3, Eya1, Eya2, Eya3, Eya4, Ezh1, Ezh2, Ezr, F10, F11r, F13a1, F2, F2r, F2rl1, F2rl2, F3, F5, F8, F830016B08Rik, F8a, Fa2h, Faah, Faap100,
Faap20, Faap24, Fabp12, Fabp4, Fabp5, Fabp9, Fadd, Fads1, Fads2, Fads3, Fads6, Faf1, Faf2, Fah, Fahd1, Fahd2a, Faim, Fam107b, Fam110a, Fam110b, Fam110c, Fam111a, Fam114a1, Fam114a2, Fam117a,
Fam117b, Fam120a, Fam120b, Fam120c, Fam124a, Fam124b, Fam131a, Fam131b, Fam131c, Fam133b, Fam135a, Fam135b, Fam13a, Fam13b, Fam13c, Fam149a, Fam149b, Fam151b, Fam161a, Fam161b, Fam162a, Fam163a, Fam163b, Fam167a, Fam168a,
Fam168b, Fam169a, Fam169b, Fam171a1, Fam171a2, Fam171b, Fam174a, Fam174b, Fam174c, Fam180a, Fam181a, Fam181b, Fam184a, Fam185a, Fam186b, Fam187a, Fam187b, Fam193a, Fam193b, Fam199x, Fam204a, Fam20a, Fam20b, Fam20c, Fam216a,
Fam217b, Fam219a, Fam219b, Fam220a, Fam221a, Fam221b, Fam222a, Fam222b, Fam227a, Fam227b, Fam228b, Fam229b, Fam234a, Fam234b, Fam241b, Fam32a, Fam3a, Fam3c, Fam43a, Fam47e, Fam50a, Fam50b, Fam53a, Fam53b, Fam53c,
Fam72a, Fam76a, Fam76b, Fam78a, Fam78b, Fam81a, Fam89a, Fam89b, Fam8a1, Fam90a1b, Fam91a1, Fam98a, Fam98b, Fam98c, Fan1, Fanca, Fancb, Fancc, Fancd2, Fancd2os, Fance, Fancf, Fancg, Fanci, Fancl,
Fancm, Fank1, Fap, Far1, Farp1, Farp2, Fars2, Farsa, Farsb, Fas, Fasn, Fastk, Fastkd1, Fastkd2, Fastkd3, Fastkd5, Fat1, Fat4, Fau, Faxc, Faxdc2, Fbf1, Fbh1, Fbl, Fblim1,
Fbll1, Fbln1, Fbln2, Fbln5, Fbln7, Fbn1, Fbn2, Fbp1, Fbp2, Fbrsl1, Fbxl12, Fbxl13, Fbxl14, Fbxl15, Fbxl16, Fbxl17, Fbxl18, Fbxl19, Fbxl2, Fbxl20, Fbxl21, Fbxl3, Fbxl4, Fbxl5, Fbxl6,
Fbxl7, Fbxl8, Fbxl9, Fbxo10, Fbxo11, Fbxo16, Fbxo17, Fbxo2, Fbxo21, Fbxo22, Fbxo24, Fbxo25, Fbxo27, Fbxo28, Fbxo3, Fbxo30, Fbxo31, Fbxo32, Fbxo33, Fbxo34, Fbxo36, Fbxo38, Fbxo4, Fbxo41, Fbxo42,
Fbxo43, Fbxo44, Fbxo45, Fbxo46, Fbxo47, Fbxo48, Fbxo5, Fbxo6, Fbxo7, Fbxo8, Fbxo9, Fbxw10, Fbxw11, Fbxw17, Fbxw2, Fbxw4, Fbxw5, Fbxw7, Fbxw8, Fbxw9, Fcer1g, Fcf1, Fcgbp, Fcgr1, Fcgr2b,
Fcgr3, Fcgr4, Fcgrt, Fcho1, Fcho2, Fchsd1, Fchsd2, Fcmr, Fcor, Fcrl1, Fcrlb, Fcsk, Fdft1, Fdps, Fdx1, Fdx2, Fdxacb1, Fdxr, Fech, Fem1a, Fem1b, Fem1c, Fen1, Fer, Fer1l4,
Fermt2, Fermt3, Ferry3, Fes, Fetub, Fez1, Fez2, Ffar2, Ffar3, Ffar4, Fgb, Fgd1, Fgd2, Fgd3, Fgd4, Fgd5, Fgd6, Fgf1, Fgf13, Fgf15, Fgf18, Fgf2, Fgf20, Fgf22, Fgf23,
Fgf3, Fgf7, Fgf8, Fgf9, Fgfbp1, Fgfr1, Fgfr1op2, Fgfr2, Fgfr3, Fgfr4, Fgfrl1, Fgg, Fggy, Fgl2, Fgr, Fh1, Fhad1, Fhdc1, Fhip1b, Fhip2a, Fhip2b, Fhit, Fhl1, Fhl2, Fhl3,
Fhl4, Fhod1, Fhod3, Fibcd1, Fibin, Fibp, Ficd, Fig4, Figla, Fign, Fignl1, Filip1, Filip1l, Fimp1, Fip1l1, Fis1, Fitm2, Fiz1, Fkbp10, Fkbp11, Fkbp14, Fkbp15, Fkbp1a, Fkbp1b, Fkbp2,
Fkbp3, Fkbp4, Fkbp5, Fkbp6, Fkbp7, Fkbp8, Fkbp9, Fkbpl, Fkrp, Fktn, Flad1, Flcn, Fli1, Flii, Flna, Flnb, Flnc, Flot1, Flot2, Flrt2, Flrt3, Flt1, Flt3, Flt3l, Flvcr1,
Flvcr2, Flywch1, Flywch2, Fmc1, Fmn1, Fmn2, Fmnl1, Fmnl2, Fmnl3, Fmo1, Fmo4, Fmo5, Fmr1, Fmr1nb, Fn1, Fn3k, Fn3krp, Fnbp1, Fnbp1l, Fnbp4, Fndc1, Fndc10, Fndc11, Fndc3a, Fndc3b,
Fndc3c1, Fndc4, Fndc7, Fndc8, Fnip1, Fnip2, Fnta, Fntb, Focad, Folr1, Fos, Fosb, Fosl1, Fosl2, Foxa1, Foxa2, Foxa3, Foxc1, Foxc2, Foxd2, Foxf1, Foxf2, Foxi3, Foxj1, Foxj2,
Foxj3, Foxk1, Foxk2, Foxl2, Foxm1, Foxn2, Foxn3, Foxn4, Foxo1, Foxo3, Foxo4, Foxo6, Foxp1, Foxp2, Foxp4, Foxq1, Foxr1, Foxred1, Foxred2, Foxs1, Fpgs, Fpgt, Fra10ac1, Fras1, Frat1,
Frat2, Frem1, Frem2, Frg1, Frg2f1, Frmd3, Frmd4a, Frmd4b, Frmd5, Frmd6, Frmd8, Frmpd1, Frrs1l, Frs2, Frs3, Fry, Fryl, Frzb, Fsbp, Fscn1, Fscn3, Fsd1, Fsd1l, Fsip1, Fsip2,
Fsip2l, Fst, Fstl1, Fstl3, Fstl4, Fstl5, Ftdc1, Fth1, Ftl1, Ftmt, Fto, Ftsj1, Ftsj3, Fubp1, Fubp3, Fuca1, Fuca2, Fundc1, Fundc2, Fundc2b, Fuom, Furin, Fus, Fut1, Fut10,
Fut2b, Fut7, Fut8, Fut9, Fuz, Fv1, Fxn, Fxr1, Fxr2, Fxyd1, Fxyd2, Fxyd3, Fxyd4, Fxyd5, Fxyd6, Fyb2, Fyco1, Fyn, Fyttd1, Fzd1, Fzd10, Fzd2, Fzd3, Fzd4, Fzd5,
Fzd6, Fzd7, Fzd8, Fzd9, Fzr1, G0s2, G2e3, G3bp1, G3bp2, G430049J08Rik, G430095P16Rik, G6pc3, G6pdx, Gaa, Gab1, Gab2, Gab3, Gabarap, Gabarapl1, Gabarapl2, Gabbr1, Gabpa, Gabpb1, Gabpb2, Gabra1,
Gabra2, Gabra4, Gabrb1, Gabrb2, Gabrb3, Gabrd, Gabre, Gabrg1, Gabrg2, Gabrg3, Gabrp, Gabrq, Gabrr2, Gad1, Gad2, Gadd45a, Gadd45b, Gadd45g, Gadd45gip1, Gak, Gal3st3, Gal3st4, Galc, Gale, Galk1,
Galk2, Galm, Galns, Galnt1, Galnt10, Galnt11, Galnt12, Galnt13, Galnt15, Galnt16, Galnt17, Galnt18, Galnt2, Galnt3, Galnt4, Galnt6, Galnt7, Galnt9, Galntl5, Galr2, Galr3, Galt, Gamt, Gan, Ganab,
Ganc, Gap43, Gapdh, Gapdhs, Gapvd1, Gar1, Garem1, Garem2, Garin1a, Garin1b, Garin3, Garin5a, Garnl3, Garre1, Gars1, Gart, Gas1, Gas2, Gas2l1, Gas2l3, Gas6, Gas7, Gask1a, Gask1b, Gata1,
Gata2, Gata3, Gata3os, Gata3un, Gata4, Gata5, Gatad1, Gatad2a, Gatad2b, Gatb, Gatc, Gatd1, Gatd3a, Gatm, Gba1, Gba2, Gbe1, Gbf1, Gbgt1, Gbp10, Gbp11, Gbp2, Gbp4, Gbp5, Gbp6,
Gbp7, Gbp8, Gbp9, Gbx1, Gbx2, Gca, Gcat, Gcc1, Gcc2, Gcdh, Gcfc2, Gcgr, Gch1, Gchfr, Gck, Gclc, Gclm, Gcm1, Gcn1, Gcnt1, Gcnt2, Gcnt4, Gcsam, Gcsh, Gda,
Gdap1, Gdap1l1, Gdap2, Gde1, Gdf1, Gdf10, Gdf11, Gdf5, Gdf7, Gdf9, Gdi1, Gdi2, Gdnf, Gdpd1, Gdpd2, Gdpd4, Gdpd5, Gdpgp1, Gem, Gemin2, Gemin4, Gemin5, Gemin6, Gemin7, Gemin8,
Gen1, Get1, Get3, Get4, Gfap, Gfer, Gfi1b, Gfm1, Gfm2, Gfod1, Gfod2, Gfpt1, Gfpt2, Gfra1, Gfra2, Gfra4, Gfus, Gga1, Gga2, Gga3, Ggact, Ggct, Ggcx, Ggh, Ggn,
Ggnbp1, Ggnbp2, Ggps1, Ggt1, Ggt5, Ggt6, Ggt7, Ggta1, Gh, Ghdc, Ghitm, Ghr, Ghsr, Gid4, Gid8, Gigyf2, Gimap1, Gimap5, Gimap6, Gimap7, Gimap8, Gimap9, Gin1, Ginm1, Gins1,
Gins2, Gins3, Gins4, Gipc1, Gipc2, Gipc3, Git1, Git2, Gja1, Gja3, Gja4, Gjb2, Gjb3, Gjb4, Gjc1, Gjc2, Gjd2, Gk, Gk2, Gk5, Gkap1, Gla, Glb1, Glb1l, Glcci1,
Glce, Gldc, Gle1, Glg1, Gli1, Gli2, Gli3, Glipr1, Glipr2, Glis1, Glis2, Glis3, Glmn, Glmp, Glo1, Glod4, Glp1r, Glp2r, Glra1, Glra2, Glra3, Glrb, Glrp1, Glrx, Glrx2,
Glrx3, Glrx5, Gls, Gls2, Glt28d2, Glt6d2, Glt8d1, Glt8d2, Gltd3, Gltp, Glud1, Glul, Glyr1, Gm10190, Gm10300, Gm10306, Gm10308, Gm10382, Gm10392, Gm10428, Gm10447, Gm10549, Gm10563, Gm10642, Gm10643,
Gm10644, Gm10645, Gm10699, Gm10715, Gm10717, Gm10718, Gm10719, Gm10720, Gm10721, Gm10722, Gm10754, Gm10762, Gm10778, Gm10800, Gm10840, Gm10941, Gm10964, Gm10974, Gm11042, Gm11149, Gm11168, Gm11175, Gm11733, Gm11992, Gm12185,
Gm12258, Gm12830, Gm13275, Gm13278, Gm13547, Gm136, Gm13889, Gm14137, Gm14305, Gm14322, Gm14325, Gm14326, Gm14399, Gm14401, Gm14403, Gm14410, Gm14443, Gm14548, Gm15446, Gm15557, Gm16181, Gm16253, Gm17019, Gm17268, Gm17349,
Gm17535, Gm19426, Gm19684, Gm20379, Gm20390, Gm20403, Gm20422, Gm20431, Gm20441, Gm20449, Gm20458, Gm20479, Gm20489, Gm20503, Gm20517, Gm20518, Gm20521, Gm20532, Gm20604, Gm20661, Gm20695, Gm20696, Gm20708, Gm20715, Gm21738,
Gm21863, Gm21969, Gm21974, Gm21981, Gm21985, Gm21992, Gm2237, Gm26566, Gm266, Gm26602, Gm26620, Gm26920, Gm26938, Gm26965, Gm27021, Gm27029, Gm28036, Gm28041, Gm28042, Gm28043, Gm28044, Gm28047, Gm28051, Gm28053, Gm28308,
Gm28539, Gm28557, Gm28778, Gm29394, Gm29427, Gm29609, Gm2a, Gm3086, Gm3336, Gm3468, Gm3512, Gm3604, Gm3625, Gm3646, Gm37240, Gm37389, Gm3739, Gm37988, Gm42674, Gm42688, Gm42791, Gm42878, Gm42957, Gm43302, Gm43517,
Gm43552, Gm43720, Gm43738, Gm44503, Gm4707, Gm4841, Gm4861, Gm49342, Gm49486, Gm49948, Gm5089, Gm5111, Gm5113, Gm5134, Gm5141, Gm5148, Gm527, Gm5431, Gm5444, Gm5447, Gm5464, Gm5468, Gm5475, Gm5617, Gm6034,
Gm6658, Gm6871, Gm6899, Gm7008, Gm773, Gm8113, Gm8206, Gm826, Gm8369, Gm9, Gm973, Gm9776, Gm9837, Gm9903, Gm9922, Gm9925, Gm9936, Gm9945, Gm9949, Gm9955, Gm9958, Gm9978, Gmcl1, Gmds, Gmeb1,
Gmeb2, Gmfb, Gmfg, Gmip, Gml, Gml2, Gmnn, Gmppa, Gmppb, Gmpr, Gmpr2, Gmps, Gna11, Gna12, Gna13, Gna14, Gna15, Gnai1, Gnai2, Gnai3, Gnal, Gnao1, Gnaq, Gnas, Gnat1,
Gnaz, Gnb1, Gnb1l, Gnb2, Gnb3, Gnb4, Gnb5, Gne, Gng10, Gng11, Gng12, Gng2, Gng3, Gng4, Gng5, Gng7, Gng8, Gngt2, Gnl1, Gnl2, Gnl3, Gnl3l, Gnpat, Gnpda1, Gnpda2,
Gnpnat1, Gnptab, Gnptg, Gns, Golga1, Golga2, Golga3, Golga4, Golga5, Golga7, Golgb1, Golim4, Golm1, Golm2, Golph3, Golph3l, Golt1b, Gon4l, Gon7, Gopc, Gorab, Gorasp1, Gorasp2, Gosr1, Gosr2,
Got1, Got2, Gp1ba, Gp5, Gp9, Gpaa1, Gpalpp1, Gpam, Gpank1, Gpat2, Gpat3, Gpat4, Gpatch1, Gpatch11, Gpatch2, Gpatch2l, Gpatch3, Gpatch4, Gpatch8, Gpbar1, Gpbp1, Gpbp1l1, Gpc1, Gpc2, Gpc3,
Gpc5, Gpc6, Gpcpd1, Gpd1l, Gpd2, Gper1, Gpha2, Gphn, Gphr, Gpi1, Gpkow, Gpld1, Gpm6b, Gpn1, Gpn2, Gpn3, Gpr107, Gpr108, Gpr12, Gpr132, Gpr135, Gpr137, Gpr137b, Gpr137c, Gpr139,
Gpr141, Gpr146, Gpr15, Gpr152, Gpr153, Gpr155, Gpr156, Gpr157, Gpr158, Gpr15lg, Gpr160, Gpr162, Gpr17, Gpr171, Gpr173, Gpr176, Gpr18, Gpr180, Gpr19, Gpr20, Gpr27, Gpr3, Gpr34, Gpr35, Gpr37,
Gpr37l1, Gpr39, Gpr4, Gpr45, Gpr55, Gpr63, Gpr65, Gpr68, Gpr75, Gpr83, Gpr85, Gpr88, Gprasp1, Gprasp2, Gprasp3, Gprc5a, Gprc5b, Gprc5c, Gprin1, Gprin3, Gps1, Gps2, Gpsm1, Gpsm2, Gpsm3,
Gpt2, Gpx1, Gpx4, Gpx7, Gpx8, Gramd1a, Gramd1b, Gramd1c, Gramd2a, Gramd2b, Gramd4, Grap, Grb10, Grb14, Grb2, Grb7, Grcc10, Greb1, Greb1l, Grem2, Grep1, Grhl1, Grhl2, Grhl3, Grhpr,
Gria1, Gria2, Gria3, Gria4, Grid1, Grid2, Grid2ip, Grifin, Grik2, Grik3, Grik4, Grik5, Grin1, Grin2a, Grin2c, Grina, Grip2, Gripap1, Grk1, Grk2, Grk3, Grk4, Grk5, Grk6, Grm1,
Grm2, Grm3, Grm4, Grm6, Grm8, Grn, Grpel1, Grpel2, Grpr, Grsf1, Grtp1, Grwd1, Gsap, Gsc, Gsdma, Gsdmd, Gsdme, Gse1, Gsg1l, Gsk3a, Gsk3b, Gskip, Gsn, Gspt1, Gsr,
Gss, Gsta4, Gstcd, Gstk1, Gstm1, Gstm2, Gstm4, Gstm5, Gstm6, Gstm7, Gsto1, Gsto2, Gstp1, Gstp2, Gstp3, Gstt1, Gstt2, Gstt3, Gstz1, Gsx1, Gtf2a1, Gtf2a1l, Gtf2a2, Gtf2b, Gtf2e1,
Gtf2e2, Gtf2f1, Gtf2f2, Gtf2h1, Gtf2h2, Gtf2h3, Gtf2h4, Gtf2h5, Gtf2i, Gtf2ird1, Gtf2ird2, Gtf3a, Gtf3c1, Gtf3c2, Gtf3c3, Gtf3c4, Gtf3c5, Gtf3c6, Gtpbp1, Gtpbp10, Gtpbp2, Gtpbp3, Gtpbp4, Gtpbp6, Gtpbp8,
Gtse1, Gtsf1, Gtsf2, Guca2a, Gucd1, Gucy1a1, Gucy1a2, Gucy2e, Guf1, Guk1, Gulo, Gulp1, Gusb, Gxylt1, Gxylt2, Gyg1, Gykl1, Gypa, Gypc, Gys1, Gzf1, Gzma, Gzmb, Gzmc, Gzmk,
H13, H1f0, H1f1, H1f10, H1f2, H1f3, H1f4, H1f5, H1f8, H2-Aa, H2-Ab1, H2-D1, H2-DMa, H2-DMb2, H2-K1, H2-M3, H2-Ob, H2-Q2, H2-Q4, H2-Q6, H2-T10, H2-T13, H2-T22, H2-T23, H2-T24,
H2-T25, H2-T27, H2-T5, H2ac1, H2ac11, H2ac12, H2ac13, H2ac15, H2ac18, H2ac20, H2ac21, H2ac22, H2ac23, H2ac25, H2ac4, H2ac6, H2ac7, H2ac8, H2aj, H2ax, H2az1, H2az2, H2bc1, H2bc12, H2bc14,
H2bc18, H2bc21, H2bc22, H2bc27, H2bc3, H2bc4, H2bc7, H2bc9, H3-3a, H3c1, H3c2, H4c1, H60b, H6pd, Habp4, Hacd1, Hacd2, Hacd3, Hacd4, Hace1, Hacl1, Hacl2, Hadh, Hadha, Hadhb,
Hagh, Haghl, Hap1, Hapln2, Hapln4, Harbi1, Hars1, Hars2, Has2, Has3, Haspin, Hat1, Haus1, Haus2, Haus3, Haus4, Haus5, Haus6, Haus7, Haus8, Havcr2, Hax1, Hbegf, Hbp1, Hbq1a,
Hbq1b, Hbs1l, Hcar1, Hccs, Hcfc1, Hcfc1r1, Hcfc2, Hck, Hcls1, Hcn1, Hcn2, Hcn3, Hcn4, Hcrtr1, Hcst, Hdac1, Hdac10, Hdac11, Hdac4, Hdac5, Hdac6, Hdac7, Hdac8, Hdac9, Hdc,
Hddc2, Hddc3, Hdgf, Hdgfl1, Hdgfl2, Hdgfl3, Hdhd2, Hdhd3, Hdhd5, Hdlbp, Heatr1, Heatr3, Heatr5a, Heatr5b, Heatr6, Hebp1, Hebp2, Heca, Hectd1, Hectd2, Hectd3, Hectd4, Hecw2, Heg1, Helb,
Hells, Helq, Helz, Helz2, Hemgn, Hemk1, Hemk2, Henmt1, Hepacam2, Herc1, Herc2, Herc3, Herc4, Herc6, Herpud1, Herpud2, Hes1, Hes2, Hes5, Hes6, Hes7, Hexa, Hexb, Hexd, Hexim1,
Hexim2, Hey2, Heyl, Hfe, Hfm1, Hgf, Hgfac, Hgh1, Hgs, Hgsnat, Hhat, Hhatl, Hhex, Hhip, Hibadh, Hibch, Hic1, Hic2, Hid1, Hif1a, Hif1an, Hif3a, Higd1a, Higd2a, Hikeshi,
Hilpda, Hinfp, Hint1, Hint2, Hint3, Hip1, Hip1r, Hipk1, Hipk2, Hipk3, Hipk4, Hira, Hirip3, Hist1h2ap, Hivep1, Hivep2, Hivep3, Hjurp, Hk1, Hk2, Hk3, Hlcs, Hlf, Hltf, Hlx,
Hmbox1, Hmbs, Hmces, Hmcn1, Hmcn2, Hmg20a, Hmg20b, Hmga1, Hmga2, Hmgb1, Hmgb2, Hmgb3, Hmgcl, Hmgcll1, Hmgcr, Hmgcs1, Hmgn1, Hmgn2, Hmgn3, Hmgn5, Hmgxb3, Hmgxb4, Hmmr, Hmox1, Hmox2,
Hmx1, Hmx2, Hnf4a, Hnmt, Hnrnpa0, Hnrnpa1, Hnrnpa2b1, Hnrnpa3, Hnrnpab, Hnrnpc, Hnrnpd, Hnrnpdl, Hnrnpf, Hnrnph1, Hnrnph2, Hnrnph3, Hnrnpk, Hnrnpl, Hnrnpll, Hnrnpm, Hnrnpr, Hnrnpu, Hnrnpul1, Hnrnpul2, Hoatz,
Hoga1, Homer1, Homer2, Homer3, Homez, Hook1, Hook2, Hook3, Hopx, Hormad1, Hormad2, Hoxa1, Hoxa3, Hoxa4, Hoxa5, Hoxa7, Hoxb13, Hoxb5, Hoxb6, Hoxb7, Hoxc10, Hoxc13, Hoxc5, Hoxc6, Hoxc8,
Hoxc9, Hoxd1, Hoxd13, Hoxd3, Hoxd4, Hoxd8, Hoxd9, Hp, Hp1bp3, Hpca, Hpcal1, Hpcal4, Hpd, Hpdl, Hpf1, Hpgd, Hpgds, Hpn, Hprt1, Hps1, Hps3, Hps4, Hps5, Hps6, Hras,
Hrc, Hrct1, Hrh1, Hrh2, Hrh3, Hrk, Hrob, Hs1bp3, Hs2st1, Hs3st1, Hs3st2, Hs3st3b1, Hs3st4, Hs3st5, Hs3st6, Hs6st1, Hs6st2, Hs6st3, Hsbp1, Hscb, Hsd11b1, Hsd11b2, Hsd17b10, Hsd17b11, Hsd17b12,
Hsd17b14, Hsd17b4, Hsd17b7, Hsd17b8, Hsd3b7, Hsdl1, Hsdl2, Hsf1, Hsf2, Hsf2bp, Hsf4, Hsf5, Hsh2d, Hsp90aa1, Hsp90ab1, Hsp90b1, Hspa12a, Hspa12b, Hspa13, Hspa14, Hspa1a, Hspa1b, Hspa1l, Hspa2, Hspa4,
Hspa4l, Hspa5, Hspa8, Hspa9, Hspb1, Hspb2, Hspb6, Hspb7, Hspb8, Hspb9, Hspbap1, Hspbp1, Hspd1, Hspe1, Hspg2, Hsph1, Htatip2, Htatsf1, Htr1a, Htr1b, Htr4, Htr5a, Htr6, Htr7, Htra1,
Htra2, Htra3, Htra4, Hunk, Hus1, Hus1b, Huwe1, Hvcn1, Hyal1, Hyal2, Hyal3, Hycc1, Hycc2, Hydin, Hyi, Hykk, Hyls1, Hyou1, Hypk, Iah1, Iars1, Iars2, Iba57, Ibtk, Ica1,
Ica1l, Icam1, Icam2, Icam4, Icam5, Ice1, Ice2, Icmt, Icos, Icosl, Id1, Id2, Id3, Id4, Ide, Idh1, Idh2, Idh3a, Idh3b, Idh3g, Idi1, Idnk, Ido1, Ido2, Ids,
Idua, Ier2, Ier3, Ier3ip1, Ier5, Ier5l, Iffo1, Iffo2, Ifi202b, Ifi203, Ifi204, Ifi205, Ifi207, Ifi208, Ifi209, Ifi211, Ifi27, Ifi27l2a, Ifi30, Ifi35, Ifi47, Ifih1, Ifit1, Ifit1bl1, Ifit1bl2,
Ifit2, Ifit3, Ifit3b, Ifitm1, Ifitm10, Ifitm2, Ifitm3, Ifitm5, Ifitm6, Ifna1, Ifnar1, Ifnar2, Ifng, Ifngr1, Ifngr2, Ifrd1, Ifrd2, Ift122, Ift140, Ift172, Ift20, Ift22, Ift25, Ift27, Ift38
